seborrheic dermatitis
Saccharomyces cerevisiae S288C, Alliance of Genome Resources disease annotations

A dermatitis that is an inflammatory skin condition resulting in flaky, white to yellowish scales on oily areas such as the scalp or inside the ear, which is caused due to a combination of an over production of skin oil and irritation from a yeast Malassezia furfur. The symptoms include itching, skin lesions and scales, redness, plaques and hair loss.

Identifier: DOID:8741
Synonyms: Dermatitis Seborrheica; Seborrhea; Seborrheic Dermatitides; Seborrhoeic dermatitis; Seborrhoeic eczema; skin seborrheic
Parent terms: is a dermatitis; is a Eczematous Skin Diseases; is a Papulosquamous Skin Diseases; is a sebaceous gland disease
Evidence codes: IEA electronic annotation

Associated genes (2):
- CTA1 (catalase A): marker via orthology, IEA based on CAT (Hsa)
- CTT1 (catalase T): marker via orthology, IEA based on CAT (Hsa)
